Set: Heredodegenerative Disorders, Nervous System
Species: Homo sapiens
Database: Enrichr library DisGeNET
Set type: genes associated with a disease
Resource: https://www.disgenet.org

Genes (13):
- SMN1 (survival of motor neuron 1, telomeric)
- CYGB (cytoglobin)
- TTR (transthyretin)
- SNRPN (small nuclear ribonucleoprotein polypeptide N)
- SMN2 (survival of motor neuron 2, centromeric)
- STMN1 (stathmin 1)
- NGB (neuroglobin)
- FTL (ferritin light chain)
- ARSA (arylsulfatase A)
- SNURF (SNRPN upstream open reading frame)
- HTT (huntingtin)
- FXN (frataxin)
- AR (androgen receptor)
